Organism: Homo sapiens
Source: ChEA3 tissue library, hematopoietic
Content: genes co-expressed with the factor in samples of this tissue

Co-expressed genes (300):
LINC03052, RP11-736G13.2, RP11-432M8.6, SLC25A15P2, STH, RP11-293B7.1, SLC22A31, ELOCP23, CTC-499B15.1, FIGLA, FLACC1, ALKAL1, KRT18P46, TAS2R1, RP11-10I6.2, RP11-432M8.1, STMN1P2, UQCC5, CENPUP1, RP11-119H12.5, PGBP, RP11-7F17.1, HSPE1P1, DNM1P46, AC008132.14,
RP11-118E9.1, RP4-738P15.4, CCDC185, KRT125P, CYB5R5, C5orf52, PRR23B, RP11-180P8.5, AC009120.8, RP4-592A1.4, RP11-440J4.2, ZNF702P, RP11-115A15.4, OR2W4P, RP11-235D19.2, RP11-173A6.2, OR2AO1P, RP11-136I13.2, ARSH, RP11-204C16.4, RP4-612B15.2, C7orf33, F13B, AL590763.5, RP11-14N4.1,
SOCS2P2, VN1R78P, TMEM105, RP11-293F5.8, RP11-93H10.1, SOCS5P2, OR7E87P, RP11-626I20.1, PTPRB, SGSM1, LINC02693, C10orf67, POLN, CTB-50E14.5, RP11-498M14.2, RP11-321E2.2, MYF6, DZANK1, CABCOCO1, AC132008.1, RP11-624L12.1, SULT1C3, CDH22, RBM46, TMPRSS7,
NYAP2, BAIAP2L1, CCDC144CP, NXPH1, IL40, DNAH2, MORN1, RP11-407N17.3, WFDC5, SIGLEC27P, TUBAP4, HAGHL, SMR3B, RP11-849H4.2, HSPE1P25, MAGOH, GSTA3, KRT222, RP11-548K12.1, MARCHF1, DIP2C-AS1, FCSK, UNC5D, KCNK4, TACC1P1,
RP11-471N19.1, FAM220CP, PSMB11, MAP1LC3B2, ETNPPL, DNAAF1, LRRC34P1, ATP5MKP1, TP53TG3GP, PTGES3L, ZKSCAN7, NBPF15, RP11-356O24.1, CSF2RA, ZNF813, HMGN2P22, RP11-149P14.1, PINLYP, MICA, EME2, PTER, OTC, AC109829.1, FAR2P4, AC140725.7,
OR4A46P, PHLDB3, CTB-118P15.3, DUXAP9, AC067940.1, SLC16A4, RP11-67H24.1, TAF9B, OR52M2P, THAP12P6, USF1, YY1P2, LA16C-60G3.8, MTND3P10, ACSM2B, SLC13A5, RP11-536C10.20, CNOT4P1, RP13-977E11.1, EIF2AP4, MIOS, VWC2, ZNF391, PSPN, FABP5P6,
RP1-274L7.4, AC003045.1, RP11-392P7.1, ZNF736P6Y, COL20A1, SLC36A2, RPL7AP7, PDE6C, RP11-405P11.1, RP11-575C1.1, GTF2F2P2, RP11-195E2.1, KRT20, CFHR2, RP11-536C10.12, SENP2, ARHGAP15, CHCHD4P2, AC144838.2, ABCA4, FADS6, CTC-539A10.7, CTC-444N24.9, NEXMIF, RP11-529J17.1,
SERPINA5, RP11-529G21.3, PSORS1C2, KRT25, PNLIPRP2, LYPD5, RP11-449H3.1, NDUFAF6, RP11-262H14.11, RPL30P9, CTD-2623N2.3, RHOQ, RP11-552J9.12, PPP1R26P3, CTD-2085J24.5, RPL23AP76, HMGN1P30, PELI2, NUPR1, APELA, FEM1AP2, PNLIPP1, CYP4F62P, GCLM, ZNF525,
RP11-630D6.1, TPMTP4, KLK9, TEX13C, ZNF736P1Y, EIF4EP4, CALM1P2, NXF4, STAP2, LRRC74B, ZNF341, MTCO1P14, ALKBH7, AP000797.2, COG1, HCFC2P1, FAAP20, CTC-448F2.6, PDE4C, P4HA2, EIF4A2P1, SS18L2P2, P2RY6, AJAP1, TECPR1,
RP11-90K18.1, RP11-448N11.1, CASR, KLF2, RPS2P52, ZMYM5, ZC3HAV1L, SCGB2A1, SIK3, JHY, GDNF, DRD5P2, IFT46, GID4, AC156455.2, NTAN1P2, MLECP1, CYP19A1, FOXP2, CEP164P1, TRIM43B, RP11-560I19.2, RP11-435P24.2, PCDHA9, CFAP90,
CYP4F8, SNRNP48, FAM86KP, RP11-204M4.2, ART3, RP11-151H2.1, LRRC57, POC5, HLA-T, RP11-298A10.1, RP11-101B14.4, ZNF480, RPS6KL1, SETMAR, PABPC1P8, OR5AP1P, PPIP5K1, FSCB, SH3GLB2, SLC3A1, RP11-27I1.6, TAS2R64P, RPL38P3, PTPRVP, TLK1P1,
AL691477.1, RAD17P1, MORN4, TXNDC8, ABCC8, FAM174B, RP11-466F5.4, GRIK3, SCRG1, AMBN, CCKAR, AC005229.5, EVI5L, CEP350, TEX26, LOC102724594, RP11-539D10.1, LEMD3, C8orf34, TSPY8, EGR3, AC000367.1, PIAS2, VARS2, ZNF320

Transcription factor: ZBTB11 (zinc finger and BTB domain containing 11)
